# oncostatin-M-mediated signaling pathway

Organism: Rattus norvegicus
Source: Gene Ontology annotations
Aspect: biological process
Evidence codes: IEA electronic annotation; ISO sequence orthology

The series of molecular signals initiated by oncostatin-M (OSM) binding to its receptor on the surface of a target cell, and ending with the regulation of a downstream cellular process, e.g. transcription. OSM can signal via at least two different receptors (a specific receptor and a LIF receptor) to activate different downstream signal transduction pathways.

Genes annotated directly (3):
- Ctf1 (cardiotrophin 1): involved in, ISO
- Il6st (interleukin 6 cytokine family signal transducer): involved in, ISO
- Lifr (LIF receptor subunit alpha): involved in, ISO

Genes annotated directly: involved in, IEA; ISO (5):
Jak1, Jak2, Osm, Osmr, Stat3

Identifier: GO:0038165
Synonyms: oncostatin-M signaling pathway; OSM signaling pathway
Parent terms: is a cytokine-mediated signaling pathway
